# BLOC-3 complex

Organism: Canis lupus familiaris
Source: Gene Ontology annotations
Aspect: cellular component
Evidence codes: IBA biological aspect of ancestor; IEA electronic annotation

A protein complex required for the biogenesis of specialized organelles of the endosomal-lysosomal system, such as melanosomes and platelet dense granules. The human complex contains the Hps1 and Hps4 proteins.

Genes annotated directly (2):
- HPS4 (HPS4 biogenesis of lysosomal organelles complex 3 subunit 2): part of, IEA
- HPS1 (HPS1 biogenesis of lysosomal organelles complex 3 subunit 1): part of, IBA; IEA

Identifier: GO:0031085
Parent terms: is a BLOC complex
